# PMC6468149 F1

Organism: Homo sapiens
Source: Enrichr library PFOCR Pathways 2023
Set type: genes read from a pathway figure of a published paper
Resource: https://pfocr.wikipathways.org/

Genes (16):
ADAMTS1, AMOT, AMOTL2, ANKRD1, AREG, AXL, CCN1, CCN2, LATS1, LATS2, MOB1A, MOB1B, MOB2, MST1, SAV1, THBS1

Study: PMC6468149
